cis-Golgi network
Dictyostelium discoideum, Gene Ontology annotations

The network of interconnected tubular and cisternal structures located at the convex side of the Golgi apparatus, which abuts the endoplasmic reticulum.

Identifier: GO:0005801
Synonyms: cis Golgi network
Parent terms: is a intracellular membrane-bounded organelle; part of Golgi apparatus
Child terms with annotated genes: cis-Golgi network membrane (1)
Aspect: cellular component
Evidence codes: IBA biological aspect of ancestor; IEA electronic annotation

Genes annotated directly (4):
- cog3 (Sec34-like family protein): located in, IEA
- DDB_G0281693 (hypothetical protein): is active in, IBA
- DDB_G0283831 (hypothetical protein): located in, IEA
- kdelr (ER lumen protein retaining receptor): is active in, IBA

Further genes annotated to more specific terms (1):
- trappc3 (trafficking protein particle complex subunit 3)
